Organism: Caenorhabditis elegans
Source: WormEnrichr library Coexpression Predicted GO Biological Process 2018
Set type: genes predicted for the term from their co-expression with genes already linked to it

Genes (157):
F33H2.3 sms-2 cec-4 epg-2 cox-5A mec-8 rnp-2 dhhc-1 ztf-11 pmlr-1 ceh-39 lin-65 sup-36 arf-1 snfc-5 fndc-1 bir-1 bra-1 gnrr-2 sld-5 lin-15B bub-3 mdt-19 hmg-1.2 rnp-4
let-418 F49C12.11 cdk-4 sex-1 dpy-30 snr-4 top-1 rpa-2 cyb-1 Y53G8AR.9 chd-3 rnp-7 mdf-2 dss-1 egl-18 kin-10 ran-1 ash-2 hlh-3 cdl-1 cyn-12 hlh-2 lsy-2 epg-7 mis-12
apc-11 repo-1 dlc-1 acin-1 chaf-1 rpb-7 Y94A7B.11 cyb-3 lsm-1 dpff-1 cks-1 alg-2 kle-2 taf-11.1 kin-33 mog-3 swsn-1 asd-1 cul-1 baf-1 ubc-3 ham-3 efl-1 cpsf-4 prp-40
kbp-2 mrg-1 uaf-2 cdt-1 flwr-1 pix-1 F22B5.10 ceh-21 smu-2 gei-4 pola-1 bud-31 snr-3 snu-13 pcn-1 dpy-22 unc-37 sdz-28 rpb-4 elof-1 nrde-3 swan-1 taf-10 epg-6 ccdc-55
rsp-4 kbp-1 snr-6 ccch-5 fox-1 gtf-2F2 rsp-6 pbrm-1 hcp-6 snr-5 tipn-1 flh-3 R02C2.1 smo-1 mag-1 copz-1 sorf-1 spr-3 mdt-18 nono-1 rsp-3 cfz-2 C56E6.2 crn-1 cyn-8
ari-1.2 set-1 pph-6 snrp-3 tba-1 hel-1 rsp-2 sftb-6 lin-66 atg-16.1 cir-1 xnp-1 rfc-2 ung-1 vang-1 rnp-3 lin-53 dpy-27 rsp-8 ned-8 rfc-3 rbm-22 ubc-18 pap-1 hrpa-1
sdc-1 lin-37 his-72 lgg-1 sas-6 skr-10 saps-1

Gene set: negative regulation of intrinsic apoptotic signaling pathway (GO:2001243)
